Organism: Mus musculus
Source: Mouse Genome Informatics, Mammalian Phenotype annotations of single-gene genotypes

Genes whose perturbation gives this phenotype (5):
- Lama4 (laminin, alpha 4): Lama4<tm1Ktry>/Lama4<tm1Ktry> PMID:15814800
- Mpz (myelin protein zero): Mpz<tm1.1Wra>/Mpz<+> PMID:30239779
- Lama2 (laminin, alpha 2): Lama2<dy-2J>/Lama2<dy-2J> PMID:15699217
- Sbf1 (SET binding factor 1): Sbf1<em1Frobi>/Sbf1<em1Frobi> PMID:34718573
- Adgrg6 (adhesion G protein-coupled receptor G6): Adgrg6<tm1Lex>/Adgrg6<tm1Lex> PMID:21613327

Phenotype: abnormal axon radial sorting
any anomaly in the process by which immature Schwann cells surround axons of mixed caliber and send cytoplasmic processes that resemble lamellipodia between axons, to progressively choose and segregate the larger axons at the periphery of the bundle
Identifier: MP:0020452
Parent terms: is a abnormal nervous system development
